Organism: Homo sapiens
Source: Harmonizome dataset Pathway Commons Protein-Protein Interactions
Set type: interacting protein
Association: protein-protein associations from low-throughput or high-throughput protein-protein interaction data
Measurement: association by data aggregation

Genes (309):
AASDHPPT ABLIM3 ADD3 AFF1 AFF2 AFF3 AFF4 AHCYL1 AHCYL2 AHNAK AIP AKAP11 AKAP8 ALG3 ALKBH2 ANKRD17 APP ARHGEF6 ARHGEF7 ATG7 ATXN2L BARD1 BCLAF1 BRCC3 BUD13
C11orf58 C1QBP CAMK2G CAND1 CCNT1 CCNT2 CD2AP CDC37 CDK12 CDK15 CDK9 CHEK1 CILK1 CLPX CNN3 COIL CORO1B CSNK2A1 CSNK2B CTNNA1 CTNNB1 CTNND1 CTTN CWC15 DDX21
DDX24 DDX28 DDX3X DDX5 DDX51 DDX6 DEPDC7 DHX15 DHX30 DHX9 DKC1 DMWD DNAJC9 DTX3L DYRK1B EPB41L3 ERAL1 EXOSC9 FAM120A FARSB FBL FGFR1 FGFR4 FIP1L1 FKBP5
FTO G3BP1 G3BP2 GAR1 GFM1 GFM2 GFPT1 GNPAT GPATCH4 GPHN GPN3 GTF3C2 GYS1 H1-2 H1-4 HACD3 HCFC1 HDAC1 HDLBP HEXIM1 HEXIM2 HNRNPA0 HNRNPA1 HNRNPAB HNRNPDL
HNRNPF HNRNPH2 HNRNPH3 HNRNPR HNRNPUL1 HNRNPUL2 HOXB9 HOXC9 HSP90AA1 HSP90AB1 HUWE1 IGF2BP1 IGF2BP2 IGF2BP3 ILF2 ILF3 IPO5 IQSEC1 JCAD JMJD6 JUP KPNA1 KPNA2 KPNA6 KPNB1
L1RE1 LAD1 LARP1 LIMA1 LIN28A LIN28B LMNA LMNB1 LMNB2 LRRC1 LSR LYN LZTS2 MAP4 MARVELD2 MATR3 MCM2 MCM4 MCM6 MCM7 MEPCE MICU1 MIOS MLLT1 MLLT3
MOV10 MRPL12 MRPL15 MRPL16 MRPL18 MRPL24 MRPL41 MRPL43 MRPL44 MRPL47 MRPL58 MRPL9 MRPS11 MRPS16 MRPS21 MRPS22 MRPS26 MRPS31 MRPS34 MRPS35 MRPS7 MTA2 MYO1C NAP1L4 NHP2
NOLC1 NOP10 NOP2 NOP56 NOP58 NPM3 NR3C1 NRDC NRF1 NUFIP1 NUP188 NUP88 NUP93 PABPC1 PABPC3 PABPC4 PABPC4L PARK7 PARP1 PAXIP1 PDCD2L PEX5 PIN1 PINX1 PKP2
PKP3 PLEC PLS3 POLR2A POLR2G POP1 PPAN PPM1G PPP1R12A PPP2R2C PPP2R2D PRKCD PRPF3 PRPF31 PRPF40A PSME3IP1 PTCD1 PTCD3 PYM1 RABEP2 RAD54L2 RALY RANGAP1 RBM14 RBM39
RBMX RGS7 RNF138 RNF2 RNH1 RO60 RPF2 RPL17 RPP25 RPS16 RRBP1 RRP12 RRP9 RSL1D1 RSRC2 RUVBL1 RUVBL2 SART1 SART3 SCRIB SDAD1 SDE2 SERBP1 SIPA1L1 SIRT7
SLC5A3 SLX1B SLX4 SNRPB SNRPD1 SNRPD2 SNRPD3 SNRPE SNRPN SNTB2 SNU13 SNW1 SPAG9 SSB ST6GAL2 STIP1 STT3B SYNCRIP TARDBP TBC1D4 TBP TCEA1 TCOF1 TERF1 TERF2
TGS1 THRAP3 TK1 TRA2B TRAP1 TRIM28 TRUB2 TSC22D1 TTC7A TTLL12 U2AF2 UBA5 UBC UBE2O UBR5 UPF1 URB1 USP39 UTP18 VCPIP1 WDR43 WRAP53 XRN2 YARS2 YBX1
YBX3 ZC3H18 ZCCHC3 ZFR ZNF185 ZNF282 ZNF326 ZNHIT3 ZNHIT6

Gene list: LARP7
La ribonucleoprotein domain family, member 7. This gene encodes a protein which is found in the 7SK snRNP (small nuclear ribonucleoprotein). This snRNP complex inhibits a cyclin-dependent kinase, positive transcription elongation factor b, which is required for paused RNA polymerase II at a promoter to begin transcription elongation. A pseudogene of this gene is located on chromosome 3. Alternative splicing results in multiple transcript variants. [provided by RefSeq, May 2012] (NCBI Entrez Gene Database, 51574)
Link: http://www.ncbi.nlm.nih.gov/gene/51574
